# RESERPINE

Organism: Homo sapiens
Source: Probes & Drugs

Targets (7):
- HTR2A (5-hydroxytryptamine receptor 2A): biochemical pActivity 5.51
- DRD3 (dopamine receptor D3): biochemical pActivity 6.22
- DRD2 (dopamine receptor D2): biochemical pActivity 6.23
- HTR2C (5-hydroxytryptamine receptor 2C): biochemical pActivity 5.51
- HTR1A (5-hydroxytryptamine receptor 1A): biochemical pActivity 5.74
- DRD1 (dopamine receptor D1): biochemical pActivity 5.41
- LOXA: biochemical pActivity 4.86
